# CCR1 Expression Targets

Organism: Homo sapiens
Source: Enrichr library Elsevier Pathway Collection
Set type: genes taking part in a curated pathway
Resource: http://www.transgene.ru/disease-pathways/

Genes (27):
- CCL13 (C-C motif chemokine ligand 13)
- CCL14 (C-C motif chemokine ligand 14)
- CCL15 (C-C motif chemokine ligand 15)
- CCL16 (C-C motif chemokine ligand 16)
- CCL2 (C-C motif chemokine ligand 2)
- CCL23 (C-C motif chemokine ligand 23)
- CCL3 (C-C motif chemokine ligand 3)
- CCL4 (C-C motif chemokine ligand 4)
- CCL5 (C-C motif chemokine ligand 5)
- CCL7 (C-C motif chemokine ligand 7)
- CCL8 (C-C motif chemokine ligand 8)
- CCR1 (C-C motif chemokine receptor 1)
- CXCL10 (C-X-C motif chemokine ligand 10)
- CXCL11 (C-X-C motif chemokine ligand 11)
- CXCL9 (C-X-C motif chemokine ligand 9)
- ICAM1 (intercellular adhesion molecule 1)
- IL10 (interleukin 10)
- JAK1 (Janus kinase 1)
- MMP1 (matrix metallopeptidase 1)
- MMP2 (matrix metallopeptidase 2)
- MMP9 (matrix metallopeptidase 9)
- NOS2 (nitric oxide synthase 2)
- PTGS2 (prostaglandin-endoperoxide synthase 2)
- STAT1 (signal transducer and activator of transcription 1)
- STAT3 (signal transducer and activator of transcription 3)
- TNF (tumor necrosis factor)
- VEGFA (vascular endothelial growth factor A)
